POU1F1 (POU class 1 homeobox 1)
Homo sapiens, ChEA3, ARCHS4 co-expression library

Content: the 300 genes whose expression follows the factor's most closely across public RNA-seq samples

Co-expressed genes (300):
GRP, ASB18, UGT3A2, FCF1P4, ADRA1D, DUTP3, SPTLC1P1, TPM4P1, GIMAP8, NR2E1, ERN1, LIPI, IL9RP3, RBM11, HOOK1, RARRES2P4, TMEM114, BARHL2, SCX, RPL23AP26, DMAC1P1, SSX15P, ARPP21, ARL2BPP6, AMFR,
RPS4XP13, PTGER2, SLITRK3, HMGN1P36, ACTR3BP4, FRG2, TMEM266, ECEL1P3, CD200R1, BARX2, SESN1, AP3B2, ZKSCAN7, KCNE3, CYP4F22, DUSP1, SNRPGP2, RPS6KL1, CLVS2, IL9R, TRMT9B, ZNF782, IGKV1OR2-1, HOXD8, SLC38A1,
NPHP3-ACAD11, HMCN1, ZNF140, RPS14P8, KLF6, VPS52, XAGE1B, APLF, HSDL2, CAPN7, VAX1, FRG1HP, C1QBPP1, GTF2IRD1P1, ALX4, SNRPGP15, PM20D2, CBLN2, VENTXP6, RNF168, ABHD3, CCZ1B, THSD1, OLFM3, H2BC7,
TPTE2, PDE6C, DUSP12P1, NTNG1, SHOC2, ANGEL2, GALNT8, HOXD11, H2AC16, RBBP4P4, RPL37P2, OTUB2, RBBP4P5, ARRDC5, NRDC, CEPT1, CRLF1, HOXD9, MEF2AP1, SLITRK5, RPSAP36, SEMA3D, RPL32P9, KRT127P, ZDHHC20P3,
VPS35P1, PPP1R13B, STX12, WBP1LP12, STYX, ADGRG2, HMGN1P20, ZC3H13, CADPS2, APOOL, IER2, RPL26, RIMBP3, HMGN2P32, NDUFB8P1, SERTM1, IGHV3-30-2, PTGER3, AKAP8, FAM13C, TNFAIP3, COX6A1P2, SNAPC3, PPIP5K2, IGHVIII-67-3,
CCL3P1, MTCO3P21, TEX10, PRMT9, PRSS35, NDST4, GDAP1L1, BEND5, MAP10, DECR1, STEAP1, FN3KRP, PLCG2, OR4K12P, ADRB1, LEMD3, RPL21P136, NFKBIA, ZNF425, WBP1LP8, PRAC2, RPL37P23, SAP18P3, RBBP6, USP32P1,
MCPH1, IL7R, APCDD1, PLAAT5, SNX18, RCN1, HOXD10, GDNF, CAP1P2, MRTFB, HOXD13, ZNF160, LOXHD1, TRIM38, FAM27E4, CCDC175, OR6K2, CYGB, SBSPON, L3MBTL1, RPL7P27, ATP5MC2P4, LINGO1, RPL17P12, HNRNPA1P63,
SMR3B, H2BC4, H2BC5, CUL9, DKK2, CAPRIN1, EEF1A1P39, NDUFB11P1, TMEM50B, KLRB1, NECAP2, KRT222, SOCS2P1, DAB1, HTATSF1P1, ZRANB2, PTGER4P3, GATA3, NR1H5P, PABPC1P7, HECW2, PRDX4P1, TSC22D3, RPL31P60, XPC,
SPDYE6, DAPK1, SAP18P2, AGA, METTL21C, SDHAP3, NPW, DPRXP2, FOS, NAA10, RGS1, LSM3P3, NFYAP1, IRX3, DPYD, PAX7, H2BC21, BMS1P7, SLAIN1, RPL23AP24, PIM2, OLFML3, NUP88, OR2T8, PROKR1,
HMGN2P47, SHISA6, EIF3M, BEND3P1, RPSAP59, SLC35F5, TNRC6C, NPY5R, CD99, MT-ND3, MBD5, PRAMEF29P, MCMDC2, XPO4, XAGE5, RPL21P42, RPL21P110, CEP20, SUB1P1, MTATP6P1, OR2AQ1P, UBE2Q1, ARSG, NCKAP5, NSRP1P1,
HMGN2P13, GPR183, PKP1, GTF2IP11, RPL23AP35, GSTM4, VSTM2B, ZFP91, OGFOD1, BBS2, STAMBPL1, PRAMEF35P, NELL2, RPS17, PRAC1, OR2T33, VMA12, ZNF519P1, MAP4K5, MTND5P10, ZNF211, EPGN, KDSR, RAB9AP1, RAB9AP3,
LYPD4, THAP12P5, ADRB3, PHIP, DPP8, AMMECR1, DNAJA1P5, UBTFL10, BBS1, CKMT1B, H2BC10, FBXL21P, OR5G4P, HMGB1P36, FAM153B, H2BC14, LETMD1, TRAT1, WWC2, ELK3, GIMAP6, SFI1, RUBCN, MTND3P10, ZNF704
